Gene set: PMC10758851__F1
Species: Homo sapiens
Database: Harmonizome dataset PFOCR Pathway Figure Associations 2024
Description: Development and Clinical Applications of PI3K/AKT/mTOR Pathway Inhibitors as a Therapeutic Option for Leukemias (Pathway Figure Optical Character Recognition, )
Study: PMC10758851
Link: https://pfocr.wikipathways.org/figures/PMC10758851__F1.html
Set type: pathway
Association: protein-pathway associations extracted from figures in published literature
Measurement: association by literature curation

Genes (11):
BCR CHUK DEPTOR MDM2 MLST8 PTEN RHEB RICTOR TSC1 TSC2 TTI1
